Factor: FEV (FEV transcription factor, ETS family member)
Species: Homo sapiens
Database: GTRD 20.06
Method: at least one ChIP-seq meta-cluster of the factor in the promoter, -1000 to +100 bp from the transcription start site

Bound genes (1815):
ENSG00000260219, KLF14, PDE8A, CALM1, VHL, SLC66A3, GPR3, SNORD118, NDUFB5, ABHD14B, TANK, SEPTIN7, HOXB9, FAM220A, G3BP1, RPL26L1, TSGA10, MRPL44, IP6K2, ENSG00000267059, PDCD10, ENSG00000272772, PLEC, ELAC2, ENSG00000248101,
GNG12-AS1, ITM2B, PGBD1, ENSG00000273015, ENSG00000236677, ZFHX3-AS1, GIT2, SLTM, ENSG00000255513, ENSG00000272662, VMP1, AC007881.3, BLOC1S6, MRPS27, TRIM37, AC022098.2, SSU72, AC105020.6, RSPH1, MIR5696, AC002470.1, FAM133B, PHPT1, NPDC1, ARMH4,
MOSPD3, SRD5A1, SSB, HMCES, AC010319.3, UBTD1, FCF1, APEH, GOLGA4, ZNF252P-AS1, ENSG00000237276, ENSG00000261459, ESD, ENSG00000272677, COPB2-DT, CALM2, PPP6R1, OVCA2, RNY3, JUP, LACTB2-AS1, RFXANK, DEDD2, PCNX4, SAP18,
RPAIN, ENSG00000277583, TUBGCP6, SAC3D1, CCNJL, AHSA2P, TIMM10B, HMGCL, METTL8, MRPS33, CD276, CNIH3, SEC63, NDUFS6, HSPA6, AC004895.1, ERCC6L2, NAB1, PRRT3-AS1, CFAP418, AGMAT, H2BC10, ESRP2, SMARCAD1-DT, ADH5,
CCDC186, EFHC1, OSBPL11, ARID4A, RPL13A, STIM2-AS1, TPGS1, CAGE1, ATPSCKMT, ABHD6, PDCD2L, MARF1, RCC1, MIR4512, PMS2P4, FAM184A, RPP25L, LRRC49, ULK3, TMEM167B, DPAGT1, PJA2, ETV6, SEC14L1, LINC02901,
ENSG00000262728, GLRX5, CLDN12, NDEL1, ZFPL1, ZSCAN22, AC091045.1, CCDC112, ABHD2, TMEM44, SDF2, ABT1, MORF4L2, ENSG00000196826, C1orf122, LRRC28, ENSG00000267852, UBE2D3, LRRC46, RTL10, AMACR, NDUFC1, FAM174A-DT, THAP10, PLAG1,
PLEKHJ1, HECTD4, AP1M1, ITPRIP, CDK12, FAM76B, FEM1A, PAWR, INO80, LURAP1L-AS1, OTUD5, NCLN, PSMA4, AC016257.1, PAPOLG, CAPZA1, ANXA4, UGCG, BBIP1, AC016831.1, PTPRG, TMA7, FDFT1, WDR11-DT, ENSG00000231154,
HPS5, MLH1, RNF187, MIR320A, NADK2, FUS, ARMC5, MIR4638, SLC19A1, RPA2, TTC14-DT, XPOT, UTP11, SMKR1, ZNF169, MIDEAS, RASSF9, ZNF580, ENSG00000260526, SLC25A12, NOS1AP, SNX3, CCDC107, CS, FXR2,
SNX11, ENSG00000279840, SEPTIN7-DT, FBXL17, RRM2, TMED10, ZC3HAV1, DNAJC19, ALKBH6, ZFAND1, PPHLN1, GRHL3, DYNC2I1, SRGAP1, LINC01133, RNF149, ANKHD1, STPG4, RPS2, ENSG00000240790, TENT2, NDUFS1, CA11, SERPINI1, PRKAG1,
EMC2, DYNC1LI1, TMEM198, AC093904.1, GALNS, ATOSA, FAM117B, RBM34, PEX10, GAU1, SH2B1, ERBB3, EIF2B2, CDKN1A, H2AX, DGLUCY, TIMMDC1, PANK3, EEFSEC, WDR87, ARHGAP11A, ARFIP2, HCFC1R1, AC005523.1, KIF23,
TTC23, PPP1R3B, SON, ACTR2, ISCA2, RUSF1-DT, LDLR, CAPG, LRP6, ENSG00000282278, AC013565.3, MIR3651, BTN3A2, ZSWIM3, ALG10, TXNL4B, TRIM41, CDC73, SHOC2, VAPA, ATP5MJ, BIVM, PHLDA1, SLCO5A1, UQCRC2,
ASAH1, ACBD3, TMEM8B, FGFR4, TENT5A, RBM27-POU4F3, PGAM5, PPIEL, ATF7IP, KDM2A, CLDN16, GDAP1, MTMR11, BEST3, NASP, ENSG00000245059, LAMTOR1, METTL14-DT, GRB7, ATP6V1E2, GPHRB, PCBP1-AS1, JAK2, RNU6-2, DGKA,
PINX1, KDM5A, ENSG00000272259, APTR, PPIL2, YIPF5, ENSG00000273297, PLA2G15, ENSG00000270084, HTATIP2, IQCH, AL353708.3, MED20, C1QTNF6, ENSG00000226840, DPH5, KCTD3, LINC00513, TDP2, SLC37A1, INTS6, PEMT, RAB40C, RAB11FIP5, LINC01852,
FZD1, PTPN1, ENSG00000158169, ARFGAP2, PSMG2, SNAPC5, TGS1, ABCB8, NDE1, PFDN4, GPRC5C, AP4S1, RNU5E-4P, EDEM2, ATAD2B, FAM111B, AL049780.2, ENSG00000242242, MAN1B1-DT, ENSG00000253552, ENSG00000233396, CHCHD1, Metazoa_SRP, AAGAB, IER2,
LRRC41, FAM174B, SETD9, ENSG00000280734, OSGIN2, PON3, AQR, TSEN34, PAK1IP1, GPRC5D-AS1, IFTAP, PIPOX, GDF15, FZD4-DT, NOL8, SNRPB, ENSG00000269590, INTS3, DCAF17, USP8, ATP23, KAZALD1, USP2-AS1, FLJ30679, RPL7,
TRIP6, GRK6, ENSG00000280132, HERC3, AL590787.1, MIR5700, RAB21, SEMA4B, PPAN, SEPTIN2, MIR4482, ZNF700, PCF11, MITD1, SETD5, NRDC, DHX37, ANKHD1-DT, USP42, H4C8, ZNF581, RLF, MYL6, P3H1, CCNI2,
ADSS2, OSCAR, ATM, ZNF445, LOC101927572, SFN, ENSG00000170919, NCDN, LINC00229, SOS1, NYAP1, FOXM1, STMN3, ENSG00000273432, WTAP, TRAF4, JMJD7, RPL41, ANO6, SEPTIN7P1, RPS18, BRIP1, LZTR1, IWS1, WDR5,
ENSG00000229473, UBN2, CLK3, HNRNPD, LRCH4, NSUN2, SNX18, MYO6, ZNF771, ZKSCAN2, NRXN3, ATXN2L, AP3D1, ENSG00000236008, PSMD3, CTNNA1-AS1, PRKCSH, MFAP1, SETD4, RPL26, ZNF41, IDH1-AS1, TRAPPC6B, VAV2, MMUT,
C3orf38, PIGO, AK3, ELFN1-AS1, KIAA0319L, MICB, AL450344.3, DESI2, IL4I1, RFC1, ENSG00000273155, PER1, ATF6B, ENO1, MIRLET7I, NSRP1, ZCRB1, ITGB8, CCNT2, SPRY4, BAG3, SLC35H1, ADIPOR2, CCT8, SKIC3,
EBNA1BP2, NOP2, EGLN1, CTNNBL1, ENSG00000279799, ARB2A, GTF2H4, HSPA1B, ENSG00000120709, ZNF564, GCHFR, AC008750.5, COMMD3, POLR2K, ZNF576, RIMKLB, LAMA3, ANKRD46, AMZ2, ZNF502, SUV39H2, CALR, ASCC2, H2AC10P, TOP3A,
DDA1, CRIPT, TBC1D19, GAS5, HMGB3P22, REPIN1, TM2D1, AGPAT5, HAUS2, PTPA, AC124067.4, PCBP2, PRELID1, AATF, DPP3, PCSK5, INO80D, PLCXD2, CLINT1, AC090527.3, PSMD14, TBC1D32, HBEGF, GARNL3, AP001269.4,
PSMF1, KDF1, CNEP1R1, ENSG00000267179, BRF1, TDO2, ACTN3, CCNB2, ARHGDIA, RRP7A, BUD31, DDX6, GTPBP8, C2orf76, TMEM14C, STK35, SMARCAL1, SHARPIN, KBTBD4, IMPA2, PPP1R10, MTBP, SND1, RPN1, DHX16,
HOMEZ, MIR5695, FUZ, GPA33, USP2, RN7SL521P, THEM4, PTPMT1, RSRP1, ENSG00000277782, BLCAP, SMYD5, PDRG1, ENSG00000273269, WDR55, GATC, MED8, AL356441.1, WDTC1, ENSG00000257839, SLC12A9, RETREG2, CSNK1G3, CD27-AS1, PIGO-AS1,
RUSF1, GPNMB, ZNF395, SF3A2, THAP8, CEP112, ABCA7, ISCU, TPCN1, AVPI1, LTN1, DBI, SLC2A4, SZT2, SLC25A28, ADD3, MMADHC, POU2F1, ZSCAN20, SNHG17, MIRLET7IHG, ZNF3, TRADD, WDR26, MTDH,
ATF5, TNFRSF21, TMCC2, TAF1A-AS1, MARCOL, NXT1, RNU6-808P, SRPK2, TRIP10, ENSG00000246560, AC087623.3, FOXP2, ZNF398, THEM6, EHBP1, DENND5B-AS1, WDR11, EXOG, TRMT112, CELSR3, LINC02166, ELL3, ODAD3, BORCS8, INTS6-AS1,
WDR33, ZC2HC1C, PAFAH2, RNU6-450P, PTEN, AGBL2, ZFP64, ZNF672, UQCC6, HOXA9, SHC4, PDAP1, ENY2, FZD3, TXNIP, AMER1, UBE2L6, PURA, RIC8A, MRPL36, LANCL1, SAR1A, DENND3, LRP4-AS1, THADA,
SERTAD1, AC020659.2, CFTR, SLC3A2, MCCC1, TET2, POLR3D, INO80E, ANP32B, ENSG00000230310, ENSG00000275359, CEP20, SPECC1, PRR13, ENTPD1-AS1, IER3IP1, SNORD32A, RABGEF1, METTL17, SPPL3, NCKAP1, MDN1, HEMK2, MRPL47, DONSON,
NARF-AS2, FALEC, EXTL3-AS1, ASH2L, C11orf65, CACUL1, GSTO2, GPR108, TRIM4, CRY2, NUP93-DT, EZH1, SLC25A19, MAF1, BNIP2, AC133550.3, EHMT1, AL355490.2, ABHD12, SBNO1, SLC25A20, AL691403.2, TBC1D8, LOC124907725, SEC23A-AS1,
LARP7, PYM1, SCYL2, CACNB3, LIPT1, GAPDH, BRF2, SH2D6, ENSG00000279306, NDUFAF6, DPP9, GINS3, ENSG00000267228, FAM117A, LOC101927702, PMS1, SDR39U1, SKP2, SMARCAD1, NEK2, BMS1, TCERG1, ILF2, ATXN7, ENSG00000279407,
POGLUT2, WDR62, TTC41P, PABPN1, LSR, ENSG00000236269, COQ4, ENSG00000259826, UEVLD, ZNF143-AS1, PHF12, ENSG00000004866, HNRNPH3, SIRT2, TMEM209, VCL, TAF1A, AL513211.1, USP22, MUS81, GFI1, WASHC4, STXBP3, ENSG00000231150, MROH8,
UBC, EEF1E1, PSRC1, PSMD14-DT, GUK1, PPM1A, GABPB2, ENSG00000271849, M6PR, ERLIN2, HAX1, ZNF526, COX17, C1orf53, MED29, COPS5, ZNF213, ATP5F1A, COMMD4, SNHG1, POLD3, SMC5, SMG9, RTEL1-TNFRSF6B, PRKRA,
THBS3-AS1, C12orf76, KEAP1, NPC1, HNRNPL, KIF9, LOC100422399, VARS2, VEZT, ZNF740, NAA15, KAT14, FAF2, PRPF4, MTHFD2L, GALNT10, ASXL2, ITGB5, ENSG00000251526, EDN1, MAML1, ADIPOR1, C2CD5, PIK3C2A, IQCC,
SUGT1, ARPC2, GAK, ENSG00000279029, SMCHD1, ALG5, DPH5-DT, SMAD1, CHUK, SMG5, C8orf44, NUP88, ZNF546, YWHAQ, RMI1, CDHR3, RNU4ATAC, TTC3, ENSG00000260000, ENSG00000263809, ZNF623, CSDE1, SRRM5, TM4SF5, NEDD9,
CENPP, SPECC1-DT, GAPVD1, REXO2, EID1, CLASRP, RHBDD1, LTBR, NBAS, MIR17HG, PTCD1, ZNF770, TWSG1-DT, RDH10, MYCBP, DMAP1, CTNNA1, PHB1, ENSG00000273249, CCDC6, MTO1, NPC2, GTF2A1, ENSG00000255198, MAT2B,
BLZF1, COX20, NDUFA3, AL020996.1, MVK, AC006238.1, SPAG7, LOC105372480, ALAD, NR1H2, AC074044.1, ZNF335, LINC01144, ENSG00000224043, TTLL12, COPG1, STOX1, PPP4R3A, PRDX5, AP1G1, SYNGR4, DHODH, FBXL18, BBLN, CCDC51,
RHBDD3, JKAMP, ENC1, TBPL1, SOX2-OT, ENSG00000270024, DRC10, RAB30, PXYLP1, AC058791.1, ZBTB35, AHSA1, RBM27, ITPR1, TEFM, BANF1, C4orf36, TOR1AIP1, ZNF444, SNORA33, MTOR, UNC5B-AS1, hsa-mir-423, MLLT3, SUGT1-DT,
SNHG21, LINC00471, HIBCH, ENSG00000272888, VPS39, ENO1-AS1, ENSG00000280530, MIA2-AS1, FADD, AC002310.4, FBXO24, MATR3, FBXW11, ENSG00000257303, PCNX3, ENSG00000260475, NRDE2, TMEM41B, CLHC1, COX6C, ERCC6, TTC12, MSX2, ENSG00000186854, IFT140,
GLS, ZNF143, NUP62, RAB7A, ENSG00000196741, IDH1, MRPS12, STIM2, EXOSC8, TOMM22, LOC124904917, DHX38, PAPOLA, AC245052.1, ISY1, TPX2, STAG3L4, ZNF25-DT, LINC02331, AHRR, GFM1, ARK2N, C6orf52, PTPRO, AP5Z1,
CERT1, LASP1, ZNF747, PET117, ZNF394, RAB30-DT, AL355112.1, ENSG00000257379, OTULIN-DT, STX10, KDM4C, TRAPPC2L, ENSG00000224467, PSMD5, HMG20A, MAP3K14, LOC105371006, SH2B3, ENSG00000249345, ENSG00000229539, SYS1-DBNDD2, ENSG00000260170, STK4-DT, POLR2H, ENSG00000227492,
OGFOD1, PRELID2, ZDHHC24, ZGRF1, STK4, BOLA1, IRGQ, CASC11, ARSK, MYL6B-AS1, MED16, AJUBA, IDH3A, LOC124900306, AL732292.2, ELF3, IL33, TRAPPC3, BLTP3B-DT, TMEM248, TYMP, PPP3CA, ARL4A, MDM4, HIRIP3,
CENPU, LCLAT1, SLC38A11, RTKN, HSP90B1, USP3, MACROD1, DTL, STAT6, BEGAIN, CLTC, CDC37L1-DT, LRRC57, ALG11, AC010271.2, UBE3C, ENSG00000253695, PRC1, SLC29A2, GNB1L, MRPS10, TP53INP2, ZNF764, MTMR9, DAG1,
RBAK-RBAKDN, BBS2, CUTALP, MAP4, RPAP1, SH2D5, NDUFV1, PPM1B, ABALON, APOL2, ZNF79, TMEM266, RELCH, UBXN1, MATCAP1, LINC01572, SH3BGRL3, DEPDC1-AS1, UQCR11, ACY3, KIF5B, RPS9, UTP18, ADAM17, XKR9,
MTERF3, KIFC3, C19orf47, CEP57, SRSF10, API5, HNRNPK, SYS1, EPC2, EBP, AC242426.2, OVOS2P, CFL1, NARS1, ANKRD9, CHLSN, CASP2, HIPK3, NNT, CFAP69, LMBRD2, WIPF2, GCA, LOC124900193, LOC388282,
VRK2, DEPTOR, TMUB1, ASRGL1, SLC12A2-DT, TNPO1, SMCR8, SOCS2, C2CD2L, GNG12, MTHFSD, MMAB, RAF1, PIGN, NDUFS5, CEP250, PLGRKT, MGST3, ZNF252P, AC079447.1, ASNSD1, UBXN4, ARAF, KAT7, H3C8,
SF3B3, ST7L, NUDT13, ZNF213-AS1, TMEM259, ADPRHL1, IFI30, FUT8, GART, SLC38A1, DARS1, AC022364.1, FAM111A, JADE1, CEP104, ZBTB37, ENSG00000254929, AC010997.5, NAA30, VPS52, DPY19L4, ENSG00000245281, ENSG00000216775, FOSL2, NDUFC2,
CTDSP2, CTCF, ZNF354B, DFFB, CNNM2, ENSG00000283590, EIF3F, DRAM1, CLDN23, SLC12A2, MAP3K4-AS1, EEF1B2, NIPAL1, HSD11B1L, TMEM62, DNAJC24, ENSG00000064489, BRI3BP, CDH17, PHF14, KANSL3, ADGRV1, TWSG1, C16orf95, PGAM2,
MAP3K11, GOLGA2, SAMD4B, MPG, EFL1, TYSND1, ZNF280D, NUP58, ENSG00000261002, WDR82, AL034349.1, FGD6, LTBP1, AAK1, C3orf52, JUND, ZNF593, OXA1L-DT, SSBP1, MYG1, HSPA8, SLC7A6, ZWILCH, DEPDC4, SNORD12C,
UTP3, RPL4, ANTXR2, CSNK1G1, UBE2V2, STOML2, FPGS, TPT1, ZNF263, ZMPSTE24, CZIB-DT, EIF2AK4, PSTK, MVB12A, SSR2, TMEM68, PRKRIP1, AC010761.2, AC073842.2, SLC38A9, ACOT8, C16orf46, APBB2, MZT2B, ABCA2,
RPL34P1, RAB11A, AREL1, TP53I3, DNASE2, PATL1-DT, LINC02944, MOV10, MON1B, SEC11C, FAM185A, EIF2S2, SIL1, MTFR1L, PPP3CA-DT, REG4, APAF1, SEPTIN4-AS1, ITPR1-DT, RPS27L, NDUFA9, UQCRH, TSSC4, GHITM, OSBPL3,
TLNRD1, RUNDC3B, OTULIN, ARHGEF39, TUBA1C, C17orf75, CLTB, ESRRA, RFESD, STRN3, TIRAP-AS1, OXA1L, AC009126.1, HEXIM1, POMGNT1, LONP1, LINC02985, TXLNA, PPP1R37, LRRC23, MRPL38, BYSL, STX7, AL691482.3, LOC101927609,
JUNB, CC2D2B, C2orf15, IDE, PEX11G, ZC3H15, SNORD27, ST7-OT4, RMDN2, MED4, ENSG00000234690, EMP1, CCT5, OS9, PSMD7, ASCC3, PCK2, PIK3CA-DT, CLCN3, NDUFV3, SEPTIN9, LRIG3, AOPEP, EPM2AIP1, TRAM1,
JMJD7-PLA2G4B, ASB8, TIAL1, RNU6-142P, TXNL4A, WDR83, SPRED2, SAR1B, NDUFAF4, MKRN2, AC010976.1, MRPL30, AC011498.1, GOLGA7, BTBD9, GET1, IGFL2, FBXL8, C1orf50, PIK3CA, TNRC6B, RNF32-DT, AC009163.7, DHPS, CDC37L1,
SART3, BTBD1, COQ8B, RTTN, ABHD14A-ACY1, ALG1, PPP2CA, CPSF4, ADAP2, CBFB, NPAT, RNU6-952P, KATNB1, PCNX4-DT, COG4, PRR5L, CFLAR, ISY1-RAB43, ENSG00000217094, DDX21, TGFB1I1, ENSG00000255517, CHMP4C, LRRC1, MTERF1,
TIMM44, MTERF4, TMEM11, KLHL18, ZNF426, MRPL18, PHRF1, RPS6KA4, MIEF2, ALOX5, ARL4D, BCL2L15, POLK, HYKK, ZFAND4, CGGBP1, SIPA1L3, PANK2, LIX1L, GPN2, KANSL1, C1orf74, RNPS1, COX5A, UQCRFS1,
DUSP10, GULP1, SECISBP2L, CHPF, SELENOI, TDG, SARS2, GABARAPL1, SMARCA2, NUTF2, TIMM21, BCAR1, MLLT10, RPS6, KLHL27, ACYP1, ENSG00000249262, CFDP1, ZNF426-DT, ADD3-AS1, RSPH1-DT, ANKHD1-EIF4EBP3, SLBP, SERTAD3, TUBB,
AL354919.2, MIA2, TIGD2, UGP2, FHIP1B, AC091271.1, C16orf95-DT, SLC35A3, DNAJC18, KIF2C, WEE2-AS1, NAA50P2, COQ8A, SAMD13, RBMS2, ENSG00000283580, VEGFA, ENSG00000227036, KTI12, LOC100507053, NUDCD2, HSPE1, SLC22A5, PAICS, CLNK,
NET1, CROT, PTPRB, RNF139-DT, ATG4C, SIPA1, CCDC32, LMAN2, SPINK6, FZD4, TBX3, TMEM11-DT, CYB561, GBA2, EWSR1, NR5A2, NAV1, SNRPA1-DT, SLC41A2, ENSG00000272762, EIF3D, H4C4, TP53TG1, MIS18A, ENSG00000223734,
NCBP2, RPL26L1-AS1, SWI5, CDIN1, ZFAS1, DRG2, CENPT, OXCT1, ZC3H18, ACSS2, ATRAID, LINC02026, IFT172, NDUFV1-DT, USP54, ALDH7A1, ORMDL1, NEK9, AC019131.1, PUM3, SAFB2, NVL, ENSG00000240875, MAN1B1, ENSG00000280367,
FIP1L1, CNNM3, CLASP1, NBEAL1, AC242426.3, GCC1, PLSCR1, RNF10, PPIB, SOD2, ZNF346, MANBAL, AHCYL2, NCBP2AS2, ENSG00000257327, PLD3, TCF12, RASGRP2, PCBP4, CHEK1, PCBP1, ZNF747-DT, PXMP2, ENSG00000232298, CCAR2,
DZIP1L, INKA1, LIN7C, PVT1, LOC124904795, PEX1, COMTD1, RGS9, SNORA84, MAPKBP1, CCDC146, DDIT4-AS1, ENSG00000232874, RN7SL2, SCARB2, RBM45, VANGL1, VCPIP1, EFCAB14, VPS8, NUP42, RSBN1L, LOC124900339, NOB1, KAZALD1-DT,
AL109614.1, DDOST, CEACAM7, PLEKHA6, VSIG10, RNASEH2A, GAS2, VCF1, MRPL10, AHI1, AL139035.1, FAM110A, ENSG00000273189, BRPF1, LRP3, RTRAF, DCTPP1, ENSG00000260778, TEDC1, YTHDC2, GTF2H1, ENSG00000227543, LRCH3, PCGF6, THOC6,
SLC35A5, TMEM192, HDLBP, MANF, TRIM5, AL031665.2, NDUFC2-KCTD14, NDUFS3, NARF, SRSF4, UBXN8, ENSG00000228274, CZIB, STAM, DIS3L2, NAGK, DNAJC4, PRDM10-DT, AP004609.3, METTL14, CA12, GDF5, PRPF18, TMEM216, CDCA5,
ENSG00000234678, IMMP2L, CANX, PTPN2, HNRNPR, ATRN, SNORD28, SMARCC1, ACTR1B, CDC42SE1, TTC14, TSLIG3B, PHC3, CCNF, RN7SKP193, CENPC, PEAK1, ENSG00000274760, SP3, VILL, CBX2, CD164, FOXP1, POP7, PSMA3-AS1,
AL031432.3, VAMP1, ENSG00000255045, ENSG00000259943, SNHG10, ENSG00000265818, HINT2, KIFC1, SCAF11, ESYT1, TMEM203, UVSSA, PPCS, PRMT5, TRIM13, SLC25A26, PACSIN2, GINS1, MAN2A1, PTTG1, PTDSS1, RPL10, PCBD2, ING1, IKBIP,
SLC26A2, CTDSP1, L3HYPDH, PTGES3, HDGFL2, MRPL13, ENSG00000256861, UPP1, NEDD1, SMIM13, COMMD6, AC092944.1, RASSF6, FBXO15, TPD52, NDUFS8, POLR2J4, NAA16, ENSG00000255507, SLCO5A1-AS1, LAMTOR2, XXYLT1, INTS5, AC034102.6, AURKB,
AC145285.3, MRPS15, AFF1, ADO, THUMPD3-AS1, IMPACT, ENSG00000213904, OGG1, CD2BP2, SAXO2, RTEL1, VIPAS39, VPS33A, PRKD2, ATP13A1, FAIM, GRPEL2, MARK3, SRSF5, PRR14L, MED28-DT, ENSG00000270562, MARS2, TARS2, GTF2A1-AS1,
SYCE2, RAET1K, H1-4, TTYH3, TMEM106C, MRPL16, IFIH1, GLYCTK, DMKN, QTGAL, RRAS, CKAP5, SNORA78, ERCC6L2-AS1, EML6, LPIN2, VRK1, MTG2, HSPD1, RPL13P5, DZANK1, RAB5IF, MGAT1, MAGI3, RELL2,
TNRC18, MTNAP1, SEC22B, SKA1, CBX3P2, ZC3HC1, AMZ2P1, PPAN-P2RY11, SCAANT1, PPAT, KLF6, S100A2, EPDR1, CHORDC1, MRPS22, MSRB1, NAPA, SLC25A35, GTF2A2, ATAD5, PDE4D, ASAH2B, DNAJB1, MYD88, TMEM143,
ENSG00000224311, ENSG00000261884, RHOQ, RNU6-9, SMIM2-AS1, PPIAP68, MBOAT7, RAB35, GNPAT, AARS2, EIF1AD, MGRN1, ZNFX1, ANXA2, SENP2, ENSG00000248092, MYBPC1, CSPP1, DCDC1, ANKRD13D, ENSG00000258474, ENSG00000255966, KHDRBS1, HSP90AB1, SLC5A6,
RPS27A, PSMD11, DNAJC7, FTH1, COPB2, HEATR1, NME7, CD320, RBAK, CARS2, ZNF367, SLC71A1, UBXN2A, ADGRE2, PSMB10, UBQLN4, ZC3H10, KLHDC10, TAPBPL, MBTD1, R3HDM2-DT, GNA12, FARSA, TCP1, CATSPERD,
SP110, MYBBP1A, RTN3, SPOP, ZMYND12, KCTD16, ENSG00000214439, ATP7B, DPYSL2, ARID2, PATL1, ANKRD19P, CCNL1, QRICH1, TNPO2, ADGRF3, PPP1CC, FLT3LG, ZCCHC7, CCDC91, ZNF25, AC103952.1, CDK13, RASGRP3, STX3,
NECTIN3, MIR616, HSPE1-MOB4, ENSG00000257800, EIF3E, PHLDB1, CD72, NFE2L2, RPIA, AC092171.4, PTGER4, ZFAND2A, ATP10B, NOL6, RPL29, WDR83OS, FAM174C, NDUFAF1, UIMC1, TDP1, SAFB, AL627171.1, HDAC3, MRPS18A, ALKBH8,
NUDCD1, RRAGC-DT, AL137802.2, STC2, RNY4, FAM111A-DT, SUN1, ENSG00000276185, APRT, MPZL2, AL592295.4, CCDC77, ACOT13, IFT38, COX6B1
